GO term: neuron projection terminus
Species: Rattus norvegicus
Database: Gene Ontology annotations
Description: The specialized, terminal region of a neuron projection such as an axon or a dendrite.
Identifier: GO:0044306
Synonyms: neuron projection terminal; neuron terminal specialization
Parent terms: is a cellular anatomical structure; part of neuron projection
Child terms with annotated genes: axon terminus (246)
Aspect: cellular component
Evidence codes: IBA biological aspect of ancestor; IDA direct assay; IEA electronic annotation; ISO sequence orthology; ISS sequence or structural similarity

Genes annotated directly (22):
- Apc (APC regulator of WNT signaling pathway): located in, IDA PMID:18042042
- Atcay (ATCAY kinesin light chain interacting caytaxin): located in, IDA PMID:18628984
- Baiap2 (BAR/IMD domain containing adaptor protein 2): located in, IDA PMID:25586189
- Btbd8 (BTB domain containing 8): located in, IDA PMID:29262337
- Dlg4 (discs large MAGUK scaffold protein 4): located in, ISS; ISO
- Dmd (dystrophin): located in, IEA; ISO
- Dtnbp1 (dystrobrevin binding protein 1): is active in, ISO
- Elfn1 (extracellular leucine-rich repeat and fibronectin type III domain containing 1): is active in, ISO
- Fstl3 (follistatin like 3): located in, IDA PMID:14692692
- Maco1 (macoilin 1): located in, IEA; ISO
- Mme (membrane metallo-endopeptidase): located in, ISS; IEA; ISO
- Pip4k2a (phosphatidylinositol-5-phosphate 4-kinase type 2 alpha): is active in, IEA; ISO
- Ptbp1 (polypyrimidine tract binding protein 1): located in, IDA PMID:17400307
- Ptger4 (prostaglandin E receptor 4): located in, IDA PMID:15292051
- Scnn1b (sodium channel epithelial 1 subunit beta): located in, IDA PMID:26297031
- Scrg1 (stimulator of chondrogenesis 1): is active in, IBA | located in, IEA; ISO
- Slc32a1 (solute carrier family 32 member 1): is active in, IBA | located in, IEA; ISO
- Syp (synaptophysin): located in, IDA PMID:11786535; ISO
- Syt1 (synaptotagmin 1): located in, IDA PMID:10397765
- Syt4 (synaptotagmin 4): located in, IDA PMID:10397765
- Vamp2 (vesicle-associated membrane protein 2): located in, IDA (part of hippocampal mossy fiber) PMID:10908612
- Vti1a (vesicle transport through interaction with t-SNAREs 1A): located in, IDA (part of hippocampal mossy fiber) PMID:10908612

Genes annotated directly: located in, ISO (15):
- Ache (acetylcholinesterase)
- Bsn (bassoon (presynaptic cytomatrix protein))
- Cacna1b (calcium voltage-gated channel subunit alpha1 B)
- Cacna1c (calcium voltage-gated channel subunit alpha1 C)
- Cacna1d (calcium voltage-gated channel subunit alpha1 D)
- Flrt1 (fibronectin leucine rich transmembrane protein 1)
- Gad1 (glutamate decarboxylase 1)
- Gal (galanin and GMAP prepropeptide)
- Mob2 (MOB kinase activator 2)
- Nos1 (nitric oxide synthase 1)
- Ptpn9 (protein tyrosine phosphatase, non-receptor type 9)
- Slc1a2 (solute carrier family 1 member 2)
- Th (tyrosine hydroxylase)
- Uchl1 (ubiquitin C-terminal hydrolase L1)
- Vip (vasoactive intestinal peptide)

Further genes annotated to more specific terms (235):
Slc8a3, Hcn3, Cdh1, Slc18a2, Ush2a, Aak1, Septin7, Kcna1, Rab5a, Unc13c, Tulp1, Grip1, Bloc1s6, Hap1, Ncs1, Actb, Adcyap1, Grk2, Grik5, Adora1, Prrt2, Hcn4, Kcnc4, Stxbp1, Dixdc1,
Cad, Snca, Slc1a1, Tprg1l, Cngb1, Grin1, Grik2, Drd2, Pdyn, Synj2, Erc2, Ap2m1, Slc18a3, Sri, Slc8a1, Tacr3, P2rx4, Grik4, Slc6a3, Gper1, Grik1, Arpc2, Ror1, Hspa8, P2rx2,
Atp6v0a1, Oprd1, Calm3, Nts, Ophn1, Syt11, Syn2, Stx3, Calb1, Vamp1, Elk1, Calm1, Chrm3, Scn9a, Syngr1, Grk3, Opn1sw, Htr7, Trpv1, Hcn1, Itsn1, Gnrh1, Dbh, Amph, Drd1,
Itga2, Cnga1, Rimbp2, Ptprn2, Pvalb, Scgn, Snap29, Prkca, Kcnab2, Clcn3, Stx6, Kcna2, Cckar, Dnajc5, Lrrk2, Snap25, Npff, Actg1, Synj1, Hnrnpr, Atp6v0d1, Kcna3, Slc17a8, Cdh8, Prkcb,
Crhr2, Glra1, Ilk, Ucn, Git2, Atp1a3, Polg, Rab7a, Mical1, Git1, Rpl26, Drd4, Syt2, Esr1, Cyfip1, Nmu, Ghrh, Rab3a, Prkn, Snap91, Epn1, Mpp4, Syt7, Dpysl2, Kcnq5,
Napa, Rgs10, Ap1s1, Gria3, Slc4a10, Kcna6, Snap23, Septin4, Septin5, Marcks, Grm7, Septin6, Gria2, Pnmt, Unc13a, Flrt3, Dgki, Rapgef3, Unc13b, Slc18a1, Kcnk2, App, Nsf, Oxt, Anxa5,
Prkcg, Calca, Cplx3, Ptprn, Actg1l1, Gria4, Napb, Sncg, Ccl2, Hnrnpk, Penk, Crhbp, Tpbg, Sv2a, Chrm4, Sgip1, Chrm2, Adra2a, Calb2, P2rx3, Bdnf, Chrm1, Adra2c, Ntrk2, Slc1a7,
Ppp2ca, Pfn2, Cplx2, Prph, Pcsk1, Srsf10, Tanc1, Glul, Cacna1a, Prss12, Stx7, Grin2a, Slc9a6, Casr, L1cam, Rapgef4, Cplx1, Tspoap1, Epha4, Fmr1, Gabrb3, Calm2, Slc8a2, Htr1b, Rab5al1,
Oprk1, Cplx4, Cltc, Kcnip3, Got1, Pebp1, Mylk2, Scamp1, Prnp, Npy, Ucn3, Fkbp1a, Grm4, Kcnc2, Syn1, Sncb, Ap3d1, Kcnma1, Blvrb, Aqp1, Cck, Grin2b, Slc4a8, P2rx7, Kcnc3,
Kcnc1, Sv2b, Pclo, Cyp19a1, Bin1, Tnn, Ntsr1, Grik3, Pacsin1, Pgr
